# snRNA binding

Organism: Mus musculus
Source: Gene Ontology annotations
Aspect: molecular function
Further genes annotated only to more specific terms: 839
Evidence codes: IBA biological aspect of ancestor; IDA direct assay; IEA electronic annotation; ISO sequence orthology; ISS sequence or structural similarity

Binding to a small nuclear RNA (snRNA).

Genes annotated directly (12):
- Ccnt1 (cyclin T1): enables, IDA PMID:16109376
- Cdk9 (cyclin dependent kinase 9): enables, IDA PMID:16109376
- Gemin5 (gem nuclear organelle associated protein 5): enables, ISS; ISO
- Hexim1 (hexamethylene bis-acetamide inducible 1): enables, IEA; ISS; ISO
- Hexim2 (hexamethylene bis-acetamide inducible 2): enables, IEA; ISO
- Hnrnpu (heterogeneous nuclear ribonucleoprotein U): enables, ISS; IEA; ISO
- Lsm10 (U7 snRNP-specific Sm-like protein LSM10): enables, ISO PMID:11574479
- Mepce (methylphosphate capping enzyme): enables, IBA
- Ncbp2 (nuclear cap binding protein subunit 2): enables, ISS; ISO
- Rbm7 (RNA binding motif protein 7): enables, ISO
- Snrnp35 (small nuclear ribonucleoprotein 35 (U11/U12)): enables, IBA
- Toe1 (target of EGR1, member 1 (nuclear)): enables, ISS; IBA; IEA; ISO

Complexes and other annotated entities (2):
- Positive transcription elongation factor B, CDK9-cyclinT2b complex: enables, ISS
- Positive transcription elongation factor B, CDK9-cyclinT2a complex: enables, ISS

Identifier: GO:0017069
Synonyms: small nuclear RNA binding
Parent terms: is a RNA binding
Child terms with annotated genes: U6 snRNA binding (49); U1 snRNA binding (7); U2 snRNA binding (6); U4 snRNA binding (749); U4atac snRNA binding (29); U5 snRNA binding (3); U6atac snRNA binding (1); U12 snRNA binding (2); U7 snRNA binding (3); 7SK snRNA binding (9)
